microRNA: gga-miR-6593-5p
Species: Gallus gallus
Database: miRDB v6.0
Method: targets predicted by MirTarget, scored from 50 to 100; a score above 80 is most likely real

Predicted targets, score 80 to 90 (98):
TOMM70 FIGNL1 DAGLA DUSP26 FN1 XKR7 PSTPIP2 EMILIN2 PAN3 DCAF1 AP2B1 REPS1 TCF12 LOC768978 CPS1 PARD6G ZNF212 LARP4 KIF2B MMD RPTOR SLC7A14 BRPF3 NFS1 NR4A3
CCNE2 RNF43 AAK1 VASH2 TENM1 CDC14B YME1L1 CLMP RNF103 PTP4A3 EIF4G1 GPR63 EFR3B LOC101750757 EIF4E EYA4 DNMT3B DISP3 ULK1 PITPNM2 HRASLS ING2 BYSL GATSL2 ELP6
TMEM38A TWF2 CSMD2 CDHR2 EPM2A CERS1 RIMS3 ENTREP2 EPHA10 ACOT2 KLHL12 RSPO4 KCNK9 ANKS1A ZRSR2 TOM1L2 DPYSL2 PIP4K2B IGDCC3 LDLRAD4 TLCD3A ABHD18 CTBP1 DENND2D IPO13
RILP UST KCNQ5 TRAPPC9 GNE PPP1R17 CACNA1E MAPK15 LOC429785 PANX1 IL1R2 SEPTIN8 PKP1 LEF1 CCT6A PITPNC1 PIPOX NFASC ZFAND4 MBNL3 ADGRD2 MAPK1IP1L TAOK1

Predicted targets, score 90 to 100 (37):
NMNAT2, RASSF5, PTGR2, PHC3, HS2ST1, DPT, INVS, DZANK1, KCNS2, MGLL, COL8A2, SLC25A14, CHMP6, ELFN1, RAD51B, FGFR3, DIPK1B, RNF216, PAPD5, ST18, CAMK1D, RREB1, SUSD2, ETV5, PANX2,
CAPN6, TCTN1, AGAP1, XYLT1, SH3D19, XKR6, KCNJ6, FOXB1, NCAPH, TCF3, PIP4K2A, CA5A

Transcript models since retired from RefSeq, score 80 or more (100):
- XM_004934707
- XM_004935734
- XM_004935737
- XM_004935738
- XM_004935875
- XM_004936482
- XM_004936919
- XM_004937021
- XM_004937506
- XM_004941066
- XM_004942659
- XM_004948463
- XM_004948746
- XM_004949235
- XM_015273121
- XM_015275365
- XM_015275434
- XM_015275435
- XM_015275602
- XM_015275648
- XM_015275840
- XM_015276666
- XM_015276819
- XM_015278117
- XM_015278191
- XM_015278245
- XM_015278246
- XM_015278247
- XM_015278248
- XM_015278249
- XM_015278253
- XM_015278254
- XM_015278255
- XM_015278741
- XM_015278744
- XM_015278750
- XM_015278755
- XM_015278762
- XM_015280420
- XM_015281183
- XM_015282413
- XM_015283473
- XM_015284016
- XM_015284022
- XM_015284023
- XM_015284024
- XM_015284025
- XM_015284027
- XM_015284028
- XM_015284029
- XM_015284030
- XM_015284031
- XM_015284032
- XM_015284033
- XM_015284034
- XM_015284035
- XM_015284037
- XM_015284038
- XM_015284039
- XM_015284040
- XM_015284041
- XM_015284042
- XM_015284043
- XM_015284094
- XM_015286157
- XM_015287355
- XM_015289177
- XM_015291041
- XM_015291448
- XM_015291449
- XM_015291450
- XM_015292829
- XM_015292831
- XM_015292832
- XM_015292833
- XM_015292837
- XM_015293599
- XM_015294992
- XM_015296399
- XM_015296400
- XM_015296401
- XM_015296402
- XM_015296998
- XM_015296999
- XM_015297072
- XM_015297336
- XM_015297337
- XM_015297840
- XM_015298865
- XM_015298925
- XM_015298927
- XM_015299167
- XM_015299519
- XM_015302343
- XM_015302604
- XM_413947
- XM_416397
- XM_416971
- XM_419735
- XM_420019
